Gene set: aplasia/hypoplasia of the frontal sinuses
Species: Homo sapiens
Database: Harmonizome dataset HPO Gene-Disease Associations
Description: Absence or underdevelopment of frontal sinus. (Human Phenotype Ontology, HP_0009119)
Link: http://compbio.charite.de/hpoweb/showterm?id=HP:0009119
Set type: phenotype
Association: gene-phenotype associations by mapping disease genes to disease phenotypes
Measurement: association by data aggregation

Genes (10):
- AGA (aspartylglucosaminidase)
- ALX3 (ALX homeobox 3)
- ATRX (ATRX chromatin remodeler)
- COL11A1 (collagen type XI alpha 1 chain)
- CTSK (cathepsin K)
- DNAI1 (dynein axonemal intermediate chain 1)
- FLNA (filamin A)
- NOTCH2 (notch receptor 2)
- RUNX2 (RUNX family transcription factor 2)
- TRIM37 (tripartite motif containing 37)
